TRIM31
Homo sapiens, miEAA, miRTarBase mature

microRNAs (7):
- hsa-miR-140-3p
- hsa-miR-15b-3p
- hsa-miR-3609
- hsa-miR-520g-3p
- hsa-miR-520h
- hsa-miR-548ah-5p
- hsa-miR-593-5p
